Organism: Bos taurus
Source: Gene Ontology annotations
Aspect: cellular component
Evidence codes: IBA biological aspect of ancestor; IEA electronic annotation

Genes annotated directly (2):
- IL12A (interleukin 12A): part of, IBA
- IL12B (interleukin 12B): part of, IBA; IEA

GO term: interleukin-12 complex
A protein complex that is composed of an interleukin-12 alpha (p35, product of the IL12A gene) and an interleukin-12 beta subunit (p40, product of the IL12B gene) and is secreted into the extracellular space.
Identifier: GO:0043514
Synonyms: IL-12 complex
Parent terms: is a extracellular protein-containing complex
